Organism: Homo sapiens
Source: Harmonizome dataset Pathway Commons Protein-Protein Interactions
Set type: interacting protein
Association: protein-protein associations from low-throughput or high-throughput protein-protein interaction data
Measurement: association by data aggregation

Genes (45):
- ABCA1 (ATP binding cassette subfamily A member 1)
- ATP2B2 (ATPase plasma membrane Ca2+ transporting 2)
- ATP2B4 (ATPase plasma membrane Ca2+ transporting 4)
- CACNG2 (calcium voltage-gated channel auxiliary subunit gamma 2)
- CNKSR2 (connector enhancer of kinase suppressor of Ras 2)
- CRIPT (CXXC repeat containing interactor of PDZ3 domain)
- DLG1 (discs large MAGUK scaffold protein 1)
- DLG4 (discs large MAGUK scaffold protein 4)
- DLGAP1 (DLG associated protein 1)
- DYNLL1 (dynein light chain LC8-type 1)
- DYNLL2 (dynein light chain LC8-type 2)
- ERBB4 (erb-b2 receptor tyrosine kinase 4)
- FASLG (Fas ligand)
- FZD1 (frizzled class receptor 1)
- FZD4 (frizzled class receptor 4)
- FZD7 (frizzled class receptor 7)
- GLS2 (glutaminase 2)
- GRID1 (glutamate ionotropic receptor delta type subunit 1)
- GRID2 (glutamate ionotropic receptor delta type subunit 2)
- GRIN1 (glutamate ionotropic receptor NMDA type subunit 1)
- GRIN2A (glutamate ionotropic receptor NMDA type subunit 2A)
- GRIN2B (glutamate ionotropic receptor NMDA type subunit 2B)
- GRIN2D (glutamate ionotropic receptor NMDA type subunit 2D)
- GUCY1A2 (guanylate cyclase 1 soluble subunit alpha 2)
- KCNA4 (potassium voltage-gated channel subfamily A member 4)
- KCNJ12 (potassium inwardly rectifying channel subfamily J member 12)
- KCNJ2 (potassium inwardly rectifying channel subfamily J member 2)
- KCNJ4 (potassium inwardly rectifying channel subfamily J member 4)
- KHDRBS1 (KH RNA binding domain containing, signal transduction associated 1)
- KIF1B (kinesin family member 1B)
- LIN7A (lin-7 cell polarity scaffold A)
- LRP2 (LDL receptor related protein 2)
- MAP1A (microtubule associated protein 1A)
- MAPK1 (mitogen-activated protein kinase 1)
- MAPK12 (mitogen-activated protein kinase 12)
- NLGN1 (neuroligin 1)
- NLGN2 (neuroligin 2)
- NLGN3 (neuroligin 3)
- NOS1 (nitric oxide synthase 1)
- PPP1CA (protein phosphatase 1 catalytic subunit alpha)
- SCN4A (sodium voltage-gated channel alpha subunit 4)
- SCN5A (sodium voltage-gated channel alpha subunit 5)
- SEMA4C (semaphorin 4C)
- UBC (ubiquitin C)
- WNT3A (Wnt family member 3A)

Set: DLG2
discs, large homolog 2 (Drosophila). This gene encodes a member of the membrane-associated guanylate kinase (MAGUK) family. The encoded protein forms a heterodimer with a related family member that may interact at postsynaptic sites to form a multimeric scaffold for the clustering of receptors, ion channels, and associated signaling proteins. Multiple transcript variants encoding different isoforms have been found for this gene. Additional transcript variants have been described, but their full-length nature is not known. [provided by RefSeq, Dec 2008] (NCBI Entrez Gene Database, 1740)
Link: http://www.ncbi.nlm.nih.gov/gene/1740
